# TOPORS (TOP1 binding arginine/serine rich protein, E3 ubiquitin ligase)

Organism: Homo sapiens
Source: ChEA3 tissue library, all tissues
Content: genes co-expressed with the factor in samples of this tissue

Co-expressed genes (300):
RP3-412A9.15, RP1-102G20.2, EBLN2, IFNG, GOLGA8CP, FIG4, CSF2, MIS18BP1, MTF2, TTLL5, ARMC8, DCAF13, SRSF3, ASF1A, GPBP1, GOT2P3, GCC2, H3-3B, RP11-82O19.2, KIF20B, PPP1R12A, VTA1, ZSCAN26, PTTG1P1, AC138645.1,
PRPF40A, ZNF93, ZNF230, RP11-963H1.1, DIAPH2, RELL1, PSME4, ZNF281, CDK7, WDR7, CMAS, H1-1, ARFGEF1, CDC26, NAA25, C18orf54, DLGAP5, CCDC59, ASTE1, SNRPCP4, THYN1, HGH1, ASS1P11, CERT1, SMC3,
CEP295, ARID4A, DNTTIP2, RLF, ZNF480, SGO2, MORF4L1, RP11-611O2.3, HNRNPA1P11, ZNF121, UBE2W, TUT7, SMC2, C5orf15, EIF4E, RAD51AP1, KIAA0586, ZNF679, DDX10, DCUN1D1, POLR3G, SRSF7, TAS2R6P, TIMM10B, ARID2,
MSH2, CH17-270A2.2, DHX29, PRAMEF27, FBXO5, ZNF840P, ESCO2, NOC3L, MRPS35, BRDT, JMJD1C, FBXO33, CENPE, TMEM50B, TRMT6, CXADR, ING3, CCDC15, ZBTB43, THUMPD1, ZNF286A, REST, NLRP4, SNRPN, SBNO1,
POLD3, FANCB, SEPTIN7, MTPAP, KHDC1P1, USP44, HNRNPCL3, GDF9, KPNA6, TERF1, OOEP, MEIOC, C3orf38, CHORDC1, USP1, BARD1, ZBTB39, SRSF10, TMEM128, ASPM, RBM17P3, KIF23, SLC35A1, ZNF626, RO60,
MBD4, COPS3, ACTL8, L1TD1, DCP2, BRCA2, CENPP, EMC8, CKAP2L, WDR43, EIF5, OSER1, NAA15, CHEK1, MNAT1, CCNB1, CCDC150, RRP15, PRAMEF9, CFAP20, XXBAC-BPG248L24.12, SUMO1, NLRP13, ZFP42, MAD2L1,
RP3-382I10.7, RP11-305M3.2, SDCCAG8, COPS8, HMGB1, RP11-157K17.5, DPY19L2P2, OTX2, KPNA7, ATAD5, QTRT2, RGS2, WEE2, SASS6, IL17A, ZNF215, NOL8, CEP95, TUBB7P, PABPN1L, DDIAS, HMGB3, TRMT5, SAXO1, FAM220A,
MMS22L, DPPA3, LRP6, DPPA5, PHIP, FBXL13, HPF1, SIAH1, KIF15, NUP50, RP11-554D14.4, ZIM2, SOX30, ERGIC2, PSIP1, NLRP9, RP11-820K3.3, ZNF544, SINHCAF, PTPN4, TADA2A, ZNF433, ZNF850, VRK1, ZNF551,
TTK, AC097721.1, ZBTB21, TCEA1P4, SPDL1, POLI, RNF38, MASTL, RSRC2, KMT2E, MKRN6P, RP1-145M24.1, BZW1, GEMIN5, CFAP58, TRIM77, PSMD1, CTD-2311M21.2, FAM117B, BUB1B, SRSF6, VMA21, TMCO2, DCDC2, NPM1,
PDE6C, H2AZ1, MGA, DBIL5P2, NUP54, H1-8, PRAMEF15, HNRNPCL2, ABCE1, TUBB8P7, RIF1, HNRNPA1P8, ACCSL, CEP162, ZWILCH, RP1-253B10.1, UBE2V2, HELLS, ANP32E, EXOSC3, ZNF576, MRPL22, CASP6, SKIL, LTV1,
SRFBP1, CCDC27, C1D, RP11-64C12.3, C1orf52, METTL14, CCNT1, CTB-25J19.1, C6orf62, SAAL1, KIF26B, NANOS1, MICAL2, SIN3A, ZNF714, RSL1D1, ZNF597, PTBP2, ENAH, HAT1, TRIM59, SOS2, TBK1, TRA2A, G3BP1,
GMNN, TMX1, HNRNPA1P43, ZNF614, CENPU, CCDC77, AHCTF1, ZBTB44, HAUS6, ERCC3, IWS1, MIS18A, AQR, KLF17, DNAJA1, MAT2B, TIMM21, ELP4, PPP6R3, PTTG1, RPF1, SUV39H2, WDR53, NR6A1, MED7
